Organism: Mus musculus
Source: Gene Ontology annotations
Aspect: molecular function
Evidence codes: IEA electronic annotation

Genes annotated directly (1):
- Tyw1 (tRNA-yW synthesizing protein 1 homolog (S. cerevisiae)): enables, IEA

GO term: tRNA-4-demethylwyosine synthase activity
Catalysis of the reaction: pyruvate + S-adenosyl-L-methionine + N1-methylguanine37 in tRNAPhe = L-methionine + 5'-deoxyadenosine + carbon dioxide + H2O + 4-demethylwyosine37 in tRNAPhe.
Identifier: GO:0102521
Parent terms: is a oxo-acid-lyase activity; is a catalytic activity, acting on a tRNA
